Organism: Homo sapiens
Source: Harmonizome dataset DisGeNET Gene-Disease Associations
Set type: disease
Association: gene-disease associations curated from genetic association studies
Measurement: genetic association by data aggregation from genome-wide association and other genetic association studies

Genes (14):
- FNIP1 (folliculin interacting protein 1)
- TSC2 (TSC complex subunit 2)
- KRT7 (keratin 7)
- CCM2 (CCM2 scaffold protein)
- HIF1A (hypoxia inducible factor 1 subunit alpha)
- VEGFA (vascular endothelial growth factor A)
- FLCN (folliculin)
- TSC1 (TSC complex subunit 1)
- MTOR (mechanistic target of rapamycin kinase)
- CXCR3 (C-X-C motif chemokine receptor 3)
- MPRIP (myosin phosphatase Rho interacting protein)
- FNIP2 (folliculin interacting protein 2)
- MET (MET proto-oncogene, receptor tyrosine kinase)
- SSH2 (slingshot protein phosphatase 2)

Gene list: Multiple Fibrofolliculomas
Link: https://www.disgenet.org/browser/0/1/0/C0346010
